FUT8 (Homo sapiens): relations recorded in MSigDB transcription factor motif sets

FUT8 has its expression controlled by AHR; CEBPA; E2F1; ELK1; FOXA2; FOXI1; HNF4A; IRF1; IRF8; LEF1; MAZ; MYOD1; NR1H4; NRF1; PAX4; PDX1; POU2F1; SP1; SP3; SPI1; STAT3; STAT5B; TCF3; VSX1; ZBTB14.
FUT8 has its expression controlled by ZEB1.